Disease: pityriasis rubra pilaris
Species: Homo sapiens
Database: Alliance of Genome Resources disease annotations
Description: A skin disease that is characterized by hyperkeratotic follicular papules coalescing into orange-red scaly plaques, islands of sparing, and palmoplantar keratoderma.
Identifier: DOID:9212
Synonyms: Devergie's disease; PRP
Parent terms: is a Pityriasis
Evidence codes: IAGP association of genotype and phenotype; IEA electronic annotation

Associated genes (1):
- CARD14 (caspase recruitment domain family member 14): implicated via orthology, IEA based on Card14 (Mmu) | implicated, IAGP
